GO term: RNA-directed RNA polymerase activity
Species: Aspergillus nidulans FGSC A4
Database: Gene Ontology annotations
Description: Catalysis of the reaction: nucleoside triphosphate + RNA(n) = diphosphate + RNA(n+1); uses an RNA template, i.e. the catalysis of RNA-template-directed extension of the 3'-end of an RNA strand by one nucleotide at a time.
Identifier: GO:0003968
Synonyms: RdRP activity; RNA nucleotidyltransferase (RNA-directed) activity; RNA-dependent RNA polymerase activity; RNA-dependent RNA replicase activity; RNA-directed 5'-3' RNA polymerase activity
Parent terms: is a 5'-3' RNA polymerase activity
Aspect: molecular function
Evidence codes: IBA biological aspect of ancestor; IEA electronic annotation

Genes annotated directly (2):
- ANIA_02717 (protein rrpC): enables, IBA; IEA
- ANIA_04790 (protein rrpB): enables, IBA; IEA

Genes annotated directly: contributes to, IEA (4):
ANIA_01521, ANIA_00809, ANIA_00192, ANIA_00752
